Cell type: Ventral otocyst, Brain
Species: Mus musculus
Database: CellMarker 2.0
Cell Ontology: UBERON:0003051
Papers: Reconstruction of the mouse otocyst and early neuroblast lineage at single-cell resolution. Cell 2014 (PMID 24768691)
Tissue: Brain
Condition: normal

Marker genes (14):
- Fbxo2 (F-box protein 2): single-cell sequencing (PMID 24768691)
- Lfng (LFNG O-fucosylpeptide 3-beta-N-acetylglucosaminyltransferase): single-cell sequencing (PMID 24768691)
- Otx1 (orthodenticle homeobox 1): single-cell sequencing (PMID 24768691)
- Hes1 (hes family bHLH transcription factor 1): single-cell sequencing (PMID 24768691)
- Sox2 (SRY (sex determining region Y)-box 2): single-cell sequencing (PMID 24768691)
- Otol1 (otolin 1): single-cell sequencing (PMID 24768691)
- Fzd8 (frizzled class receptor 8): single-cell sequencing (PMID 24768691)
- Pax2 (paired box 2): single-cell sequencing (PMID 24768691)
- Trpm3 (transient receptor potential cation channel, subfamily M, member 3): single-cell sequencing (PMID 24768691)
- Ptch2 (patched 2): single-cell sequencing (PMID 24768691)
- Otx2 (orthodenticle homeobox 2): single-cell sequencing (PMID 24768691)
- Hey2 (hairy/enhancer-of-split related with YRPW motif 2): single-cell sequencing (PMID 24768691)
- Gli1 (GLI-Kruppel family member GLI1): single-cell sequencing (PMID 24768691)
- Ntf3 (neurotrophin 3): single-cell sequencing (PMID 24768691)
